Organism: Gallus gallus
Source: Gene Ontology annotations
Aspect: biological process
Evidence codes: IBA biological aspect of ancestor; IEA electronic annotation

Genes annotated directly (1):
- HTATIP2 (HIV-1 Tat interactive protein 2): involved in, IBA

Genes annotated directly: involved in, IEA (5):
- AIFM1 (apoptosis inducing factor, mitochondria associated 1)
- ATM (ATM serine/threonine kinase)
- BNIP3 (BCL2 interacting protein 3)
- LRRK2 (leucine rich repeat kinase 2)
- SARM1 (sterile alpha and TIR motif containing 1)

Further genes annotated to more specific terms (220):
A0A8V0XY91 A0A8V0XYB6 A0A8V0YDX3 A0A8V0YNK0 A0A8V0ZC85 A0A8V0ZGA5 A0A8V1A6N8 A0A8V1AGZ7 A0A8V1AJI2 ABL1 ACSL4 ACVR2B ADIPOQ ADRB1 AES AGT AGTR2 AHCYL1 AIFM2 ANKRD1 ANO6 ANXA1 APAF1 APBB1 ARL6IP5
ATF4 ATF6B ATG7 BACE1 BAK1 BARD1 BCL10 BCL2 BCL2L1 BCL2L10 BCL2L14 BCL6 BCLAF1 BECN1 BID BIN1 BNIP3L BOK BTG1 C1QBP C3orf38 CASP1 CASP10 CASP18 CASP2
CASP6 CASP7 CASP8 CAV1 CD40LG CLU CRADD CTNNB1 CTNNBL1 CTSD CYLD CYP1B1 DAB2IP DAPK1 DAPK2 DCUN1D3 DDX20 DFNA5 DHCR7 DIABLO DLC1 DNAJA1 E2F1 E2F3 ECSCR
ECT2 EEF1E1 EMILIN2 ERCC3 F3 FADD FAM162A FAP FAS FASLG FBXW7 FIS1 FLCN FOXA1 FOXO1 FST GPLD1 GRAMD4 GSN GZMA HDAC3 HOXA5 HSPA8 HSPD1 HTRA1
HTRA2 HTT IL12A IL12B INFG ING4 INHBA IP6K2 IRF5 ITGA4 ITPR1 JMY KCNMA1 KCTD10 LAMP2 LAPTM5 LATS1 LATS2 LCK LGALS2 LOC100857512 LOC107056270 LOC378902 LOC419074 MAP3K5
MAPK8 MCL1 MCU MELK MFN2 MLLT11 MSX1 MTCH1 MYBBP1A MYC NCK1 NET1 NEURL1 NEUROD1 NGFR NKX3-1 NOTCH1 OLFM1 OMA1 PAK2 PAWR PCSK9 PDCD4 PDCD5 PDCD6
PHLDA1 PHLDA2 PIAS4 PIK3CD PLA2R1 PLCG1 PLEKHN1 PMAIP1 PPID PRELID1 PRKCI PRR7 PTPA PTRH2 QRICH1 RACK1 RAPGEF2 RBM10 RGCC RIPK2 RNF122 RNPS1 RPS3 RPS6 RPS6KA2
RPS7 SAV1 SCIN SCRIB SFPQ SFRP1 SFRP2 SFRP4 SIAH1 SIK1 SIRT1 SIRT2 SLC9A3R1 SLIT2 SMPD1 SMURF2 SOD2 SPDEF STK17A STK4 TCTN3 TFAP4 TGFB2 TGM2 THBS1
TLR4 TMEM164 TNFAIP8 TNFRSF10B TNFSF10 TNFSF11 TOP2A TP53 TP53BP1 TP53BP2 TPD52L1 TRAF2 TRAF7 TRIM35 TSC22D1 UBE2Z UTP11 WWOX ZC3H12A ZNF622

GO term: positive regulation of programmed cell death
Any process that activates or increases the frequency, rate or extent of programmed cell death, cell death resulting from activation of endogenous cellular processes.
Identifier: GO:0043068
Synonyms: up regulation of programmed cell death; up-regulation of programmed cell death; upregulation of programmed cell death
Parent terms: is a regulation of programmed cell death; is a positive regulation of cellular process
Regulates: positively regulates programmed cell death
Child terms with annotated genes: induction of programmed cell death (1); positive regulation of apoptotic process (213); positive regulation of retinal cell programmed cell death (1); positive regulation of programmed necrotic cell death (1); positive regulation of ferroptosis (8); positive regulation of hydrogen peroxide-mediated programmed cell death (1); positive regulation of autophagic cell death (1)
